Relations of Homo sapiens CHRM4 in MSigDB transcription factor motif sets, through Pathway Commons

CHRM4 has its expression controlled by E2F1; SPI1.